iModulon: AHAS I iModulon
Species: Escherichia coli K-12 MG1655
Database: iModulonDB, dataset precise815
Category: Amino Acid Metabolism
Method: independent component analysis of an RNA expression compendium
Expression variance explained: 0.11%

Member genes:
- uhpA (b3669): DNA-binding transcriptional activator UhpA [Transcription]
- ilvN (b3670): acetohydroxy acid synthase I subunit IlvN [Amino acid transport and metabolism]
- ilvB (b3671): acetohydroxy acid synthase I subunit IlvB [Coenzyme transport and metabolism]
- ilvC (b3774): ketol-acid reductoisomerase (NADP(+)) [Amino acid transport and metabolism]
